Organism: Canis lupus familiaris
Source: Gene Ontology annotations
Aspect: biological process
Evidence codes: IBA biological aspect of ancestor; IEA electronic annotation

Genes annotated directly (2):
- LOC119876868 (DLA class I histocompatibility antigen, A9/A9 alpha chain-like): involved in, IEA
- A0A8I3RZ11: involved in, IEA

Genes annotated directly: involved in, IBA; IEA (9):
- DLA-12 (MHC class I DLA-12)
- A0A8I3NRG2
- AZGP1 (alpha-2-glycoprotein 1, zinc-binding)
- DLA88 (MHC class I DLA-88)
- A0A8I3P952
- LOC100683099 (UL16-binding protein 1)
- DLA-79 (MHC class Ib)
- P18466
- A0A8I3S4T9

GO term: antigen processing and presentation of endogenous peptide antigen via MHC class I via ER pathway, TAP-independent
The process in which an antigen-presenting cell expresses a peptide antigen of endogenous origin on its cell surface in association with an MHC class I protein complex following intracellular transport via a TAP-independent ER pathway. The peptide is typically a fragment of a larger endogenous protein which has been degraded within the cell and becomes associated with the MHC class I molecule in the ER following transport from the cytosol via a TAP-independent pathway. Class I here refers to classical class I molecules.
Identifier: GO:0002486
Synonyms: endogenous peptide antigen processing and presentation via MHC class I via ER pathway, TAP-independent; TAP-independent antigen processing and presentation of endogenous peptide antigen via MHC class I via ER pathway; TAP-independent endogenous peptide antigen processing and presentation via MHC class I via ER pathway
Parent terms: is a antigen processing and presentation of endogenous peptide antigen via MHC class I via ER pathway
